Transcription factor: LHX1 (LIM homeobox 1)
Species: Homo sapiens
Database: ChEA3 tissue library, lymphatic
Content: genes co-expressed with the factor in samples of this tissue

Co-expressed genes (300):
GYG1, ERI1, RRM2, RP11-307P22.1, B4GALNT1, TPI1, RGS6, CCDC74B, VCF1, ACAA2, SMPD4, ASNSP1, PGK1, CSF2RB, ENO1, LTA, GZMB, CASR, CRISPLD1, CISH, PGDP1, CCND2, GDE1, ALOX5AP, MAD2L2,
FBXO6, IL32, GPI, IL26, PGD, DPP4, BHLHE40, YARS1, GAPDHP21, ALDOA, ID2, FASLG, LACC1, EBP, AC254944.1, ACTBP14, PSMA1, ISOC1, PGAM1, ACTG1P11, ACTG1P2, HMSD, RHEBL1, BAK1, EDC3,
NUDT5, PLIN2, HAVCR2, FES, RP11-12M9.4, GZMA, NRM, RNF157, IRF5, POC1B, FCER1G, SLAMF1, HOXB5, LINGO4, PSMD11, IVNS1ABP, ACTBP7, IFNG, IGHEP2, ADGRG3, AK2, RAB33A, RAB8A, SHMT2, ALDOC,
RP11-64K7.1, RAP1B, PKMP5, OSM, RP11-81B10.2, ACTBP9, ATP8B4, MRPS6, TNF, PSTPIP2, RP11-298A10.2, GBP5, IL2RB, SLC35D1, OSTF1P1, MARS1, ASB2, TGM5, NEK2P4, CD58, TANK, CENPCP1, SLC35F6, TK1, RAD51,
PSME2, NDFIP2, ACAT2, PSMD14, PSAT1P1, ELOVL6, PSMA6, TMEM106C, RP11-318G8.2, ASF1B, PSME2P2, CASP3, RP1-140J1.4, MB21D2, KIR2DL4, KIF5A, DSCC1, CCL1, IL33R, SPCS2P4, GAPDHP64, CXCR6, MTHFD2, PSMA3, ARPC2,
MTFR2, OSTF1, CKAP2L, SRSF10P1, HMHB1, PSMA5, MYCBP, OXNAD1, CLDND1, UBE2T, GAPDH, NCAM1, ARPC3P1, NCR1, ACTBP8, ARID3B, SLFN13, MYO1G, CYTIP, CORO7-PAM16, ENO1P1, LDHA, GAPDHP19, POLE2, RP11-546B8.1,
HROB, UBE2C, SLAMF7, GPAT3, AC243687.1, KLRC1, FEN1, PTGER3, CKLF, CSTF2, SFXN1, LIMK2, LRR1, TNFRSF18, NOD2, GAPDHP75, CYP26A1, PTTG1, PKM, SIGLECL1, EXOSC3P1, GAB3, RP11-154D3.1, FYCO1, GAPDHP32,
KCNAB2, NPBWR1, AC092580.1, FOXB1, CDCA5, HPS3, STAMBPL1, LINC02694, DHFRP1, RP11-815N9.2, POC1A, CTC-571O20.1, RAC2, CCNA1, EIF4A1P4, RP11-438E8.2, RP11-436M15.1, MYO18B, LZTS1, ARHGAP40, LDHAP7, PIGS, CCDC74A, PSMB2, RPS6KA5,
MAD2L1BP, SQOR, GINS2, CCR1, CEP15, TUBA5P, TMA16P1, NELFE, HOXB6, CLIC1, TPMT, KPNA2, RNF4, LPXN, SELPLG, RP11-540B6.2, RP11-149F8.3, PRF1, CKLF-CMTM1, ETV7, AURKB, TAP1, RP11-170L3.4, SURF4, ACOT4,
KIAA1217, CTAGE11P, ACTG1P24, GMNN, UBA52P6, GHITM, ACTBP1, TOR1A, GAPDHP41, RP1-102E24.9, WDR54, GOLGA8IP, TOMM20P2, CIMIP2B, DCAF11, IL12RB1, PSPHP1, CENPM, WARS1, FTH1P24, PLK1, RORC, MKNK1, RPA2, TTF2,
CHCHD2, SLC25A39P1, TEX30, GAPDHP27, DTL, RP11-615J4.4, TCF19, GALNT4, PFN1P1, IRAK2, COPS3, UCP2, TM6SF1, CENPL, HSPE1-MOB4, SHCBP1, TIFA, GAPDHP74, RALB, MAPKAPK3, NKG7, CD40LG, NCF4, GAPDHP73, CD274,
VDAC3, NDUFS8, RP11-8H2.1, RAE1, CTC-554D6.1, MRPS36P1, SASH3, ANP32E, SLC25A5P1, GPR84, RP11-196I18.3, CD300C, LHFPL4, GOLGA8Q, MZT1, FIBP, POLD3, RFC2, NCR3, GLRXP3, SH3BGRL3, PSMB1, IKZF4, SNRPEP2, AK4P1
